Signature: StemCell_Colombo09_111genes
Species: Homo sapiens
Database: GeneSigDB
Description: Supplementary Table 1. Differentially expressed genes in A549 and MCF7 cells treated with i6A or untreated (P<0.001).
Tissue: Stem Cell
Study organism: Human
Platform: Illumina HumanWG 6 V2
Source paper: PMID 19123479, TableS11

Genes (100):
KIAA0232 SETX TSC22D1 TMEM39A CEBPG C2orf42 SAV1 CDR2 SERPINB8 ALG2 ERN1 KLF4 MED8 ARIH1 HSF2 KHDC4 PIM2 RNF44 MTMR3 BRD1 IER5 CRTC2 CERK GDF15 CEBPB
UBAP1 NSUN3 NFIL3 BTN2A1 CDC37L1 ARL5B ESS2 SIN3A MGAT1 JMY HERPUD2 MIER2 TRIM11 NUP50 TFIP11 FEM1B POLR3E SSR2 TICAM1 WSB1 DDIT3 MEF2A MOB3C HERPUD1 NRBF2
DNAJC3 CBLB PUM1 ZNF746 RGMB HBP1 SESN2 MOSMO ZNF140 AXIN1 C1orf216 ATF3 TRAF6 PPP1R15A GTF2B GCC1 TICAM2 WTAP ITPKC EIF2AK3 BEX4 ERRFI1 NT5DC2 DNAJB9 AKNA
UBTD2 PTPN21 KLF11 RIT1 C3orf52 USP30 ATF2 MIS12 FIP1L1 MBIP TSLIG2 CHIC2 EDRF1 UBALD2 DCAF1 SNRK GRPEL2 E2F7 FBXL12 DUSP16 OTUD1 TRMO PNPLA8 ATG101 TRIB1
